Organism: Homo sapiens
Source: Harmonizome dataset PFOCR Pathway Figure Associations 2023
Set type: pathway

Genes (17):
CD86, CD28, PTPRC, ITGAL, SPN, CD4, CD40, CD2, CD226, CD6, CD80, ICOS, ITGB2, ALCAM, CD22, CTLA4, APC

Gene list: PMC3011892__F1
Molecular characterization of Treponema denticola infection-induced bone and soft tissue transcriptional profiles. (Pathway Figure Optical Character Recognition, )
Study: PMC3011892
Link: https://pfocr.wikipathways.org/figures/PMC3011892__F1.html
